# HOXB-AS1

Organism: Homo sapiens
Source: Enrichr library lncHUB lncRNA Co-Expression
Set type: genes whose expression correlates most with the named gene across public RNA-seq samples
Resource: https://amp.pharm.mssm.edu/lnchub/

Genes (100):
- AGAP5 (ArfGAP with GTPase domain, ankyrin repeat and PH domain 5)
- AGAP6 (ArfGAP with GTPase domain, ankyrin repeat and PH domain 6)
- ANKMY1 (ankyrin repeat and MYND domain containing 1)
- AP4M1 (adaptor related protein complex 4 subunit mu 1)
- ASRGL1 (asparaginase and isoaspartyl peptidase 1)
- ATP13A1 (ATPase 13A1)
- B9D2 (B9 domain containing 2)
- C1orf159 (chromosome 1 open reading frame 159)
- C20orf96 (chromosome 20 open reading frame 96)
- C21orf58 (chromosome 21 open reading frame 58)
- CCDC157 (coiled-coil domain containing 157)
- CCDC24 (coiled-coil domain containing 24)
- CCDC40 (coiled-coil domain 40 molecular ruler complex subunit)
- CFAP119 (cilia and flagella associated protein 119)
- CITED4 (Cbp/p300 interacting transactivator with ED-rich tail 4)
- CLASRP (CLK4 associating serine/arginine rich protein)
- CLK2 (CDC like kinase 2)
- CRIP2 (cysteine rich protein 2)
- DEGS2 (delta 4-desaturase, sphingolipid 2)
- DNAAF3 (dynein axonemal assembly factor 3)
- DNAJB13 (DnaJ heat shock protein family (Hsp40) member B13)
- DPCD (deleted in primary ciliary dyskinesia homolog (mouse))
- DRC12 (dynein regulatory complex subunit 12 homolog)
- DYRK1B (dual specificity tyrosine phosphorylation regulated kinase 1B)
- EMX2 (empty spiracles homeobox 2)
- EYA2 (EYA transcriptional coactivator and phosphatase 2)
- FAM193B (family with sequence similarity 193 member B)
- FGF18 (fibroblast growth factor 18)
- FUZ (fuzzy planar cell polarity protein)
- H3-3A (H3.3 histone A)
- HOXB2 (homeobox B2)
- HOXB3 (homeobox B3)
- HOXB4 (homeobox B4)
- HOXB5 (homeobox B5)
- HOXB6 (homeobox B6)
- HOXB7 (homeobox B7)
- HOXB8 (homeobox B8)
- HOXB9 (homeobox B9)
- HOXC4 (homeobox C4)
- IDUA (alpha-L-iduronidase)
- IER5L (immediate early response 5 like)
- IFT122 (intraflagellar transport 122)
- IFT172 (intraflagellar transport 172)
- INTS3 (integrator complex subunit 3)
- KMT5C (lysine methyltransferase 5C)
- LIMS3 (LIM zinc finger domain containing 3)
- LIMS4 (LIM zinc finger domain containing 4)
- MAPK15 (mitogen-activated protein kinase 15)
- MECOM (MDS1 and EVI1 complex locus)
- MED25 (mediator complex subunit 25)
- MEIS1 (Meis homeobox 1)
- MTA1 (metastasis associated 1)
- MYCBPAP (MYCBP associated protein)
- MZF1 (myeloid zinc finger 1)
- NAA40 (N-alpha-acetyltransferase 40, NatD catalytic subunit)
- NOXA1 (NADPH oxidase activator 1)
- NPIPA7 (nuclear pore complex interacting protein family member A7)
- NPIPB11 (nuclear pore complex interacting protein family member B11)
- NPIPB12 (nuclear pore complex interacting protein family member B12)
- NPIPB13 (nuclear pore complex interacting protein family, member B13)
- NPIPB3 (nuclear pore complex interacting protein family member B3)
- NPIPB4 (nuclear pore complex interacting protein family member B4)
- NPIPB5 (nuclear pore complex interacting protein family member B5)
- NR2F6 (nuclear receptor subfamily 2 group F member 6)
- NUDT17 (nudix hydrolase 17)
- NXNL2 (nucleoredoxin like 2)
- PCSK4 (proprotein convertase subtilisin/kexin type 4)
- PHKG2 (phosphorylase kinase catalytic subunit gamma 2)
- PIAS3 (protein inhibitor of activated STAT 3)
- PIERCE1 (piercer of microtubule wall 1)
- PILRB (paired immunoglobin like type 2 receptor beta)
- PNPLA2 (patatin like domain 2, triacylglycerol lipase)
- RAI2 (retinoic acid induced 2)
- REC8 (REC8 meiotic cohesin complex component)
- REM2 (RRAD and GEM like GTPase 2)
- RFX1 (regulatory factor X1)
- RHEX (regulator of hemoglobinization and erythroid cell expansion)
- RHPN1 (rhophilin Rho GTPase binding protein 1)
- RNF183 (ring finger protein 183)
- SKAP1 (src kinase associated phosphoprotein 1)
- SOX17 (SRY-box transcription factor 17)
- SPPL2B (signal peptide peptidase like 2B)
- SPRY3 (sprouty RTK signaling antagonist 3)
- SSBP4 (single stranded DNA binding protein 4)
- STK36 (serine/threonine kinase 36)
- STX18 (syntaxin 18)
- TBC1D3E (TBC1 domain family member 3E)
- TBC1D3G (TBC1 domain family member 3G)
- TBX19 (T-box transcription factor 19)
- TRIM45 (tripartite motif containing 45)
- TTC21A (tetratricopeptide repeat domain 21A)
- TTLL3 (tubulin tyrosine ligase like 3)
- WDR73 (WD repeat domain 73)
- WDR90 (WD repeat domain 90)
- WFDC2 (WAP four-disulfide core domain 2)
- YJU2B (YJU2 splicing factor homolog B)
- ZFHX2 (zinc finger homeobox 2)
- ZNF467 (zinc finger protein 467)
- ZNF579 (zinc finger protein 579)
- ZNF692 (zinc finger protein 692)
